ZNF619 (zinc finger protein 619)
Homo sapiens, ChEA3 tissue library, other lower GI

Content: genes co-expressed with the factor in samples of this tissue

Co-expressed genes (300):
CCDC122, TMEM212, FBXW12, GPR83, SRP19, ZNF713, ZNF471, RP11-173A8.2, RP11-530N7.2, RP11-54I5.1, USP8, ZNF26, ARID4B, KCNJ6, ZNF616, GPR82, CRLF3, SFXN2, ATXN3, ZNF675, ESYT3, ANKRD12, BDP1, ZNF419, HOOK3,
KATNBL1P2, HELB, ZNF793, RP11-313J2.1, IGFL2, MPV17L, MACROD2, B3GALNT2, ODF2L, NXPE3, RP11-340I6.5, ZNF200, ZNF844, ZNF100, HNRNPA1P54, MLANA, ACBD7, CA5B, OOSP2, ZNF566, AGO3, BOD1L1, ZNF268, RP11-619A10.1, AC015922.5,
BCLAF1P2, WHAMMP3, NEMF, ELOBP4, NDUFS5P1, RPGRIP1, FBXO22, SALL3, RHD, RP11-296O14.1, OR7K1P, ZNF549, MRGPRX4, RP11-329N22.2, RP3-499B10.3, OR7E109P, ZNF790, ABC7-42418200C9.1, GS1-388B5.3, RP11-21C4.5, SGO1P2, PAWR, NACAP5, ZSCAN5C, AC009506.2,
PPIAL4D, EID2B, RP11-467L19.11, STAU2, ZNF426, TAS2R38, RAB2B, AC111200.7, ZNF8, RP1-138B7.4, RP11-763B22.11, ZNF506, RNF115, B3GNT2P1, CENATAC, GRAMD4P3, ZNF605, PURA, MTND6P3, YIPF4, ZNF347, SHTN1, RBM39, THAP6, GCNT2,
CFAP69, MDM4, SPICE1, PEX13, ZFP14, MTO1, ZNF891, MINDY2, TRBV18, EPC1, GALR1, ZNF431, SREK1, ZNF667, SERAC1, FBXL20, METTL8, MIGA1, RPP14, ZNF141, ZBTB25, TMC2, ZNF396, BEND2, ATP6AP1L,
C1QL4, EXPH5, DMAC2L, RP11-793H13.12, PARD6B, SGK3, ZNF285, GPR18, AKAP5, GPLD1, ZNF329, LRIT2, KIAA1958, EXOSC6, RP11-253I19.4, CCDC144CP, CTD-2554C21.2, SON, AC005752.10, ARID4A, ZNF136, CCDC171, NAA15, SCAI, CCDC90B,
ZNF714, SCAF11, ALG11, ZNF440, AL365202.1, ZCWPW2, HMGB1P31, ZNF430, CRYZL1, CT62, SLC60A2, HTN3, ANKRD20A1, ARHGEF28, ZNF548, AC073109.2, DNAL1, MAPKAPK5, ZNF480, FBXL2, CSPG4P12, SANBR, ZNF44, BICD1, ZNF234,
GPATCH2, C6orf163, ZNF439, KRABD4, EPB41L4A, ZNF70, RUFY3, TTLL5, GPR155, NSD3, GTF2H2, ZMYM6, OR7E94P, FGFR2, TUT7, RP11-762H8.2, UBQLN4P1, DNTTIP2, GARIN1B, ZNF264, MAGEA10, INTS6, ZNF493, RNF168, ZNF562,
ZNF397, ZNF121, NPHP3-ACAD11, PPP1R9A, ZNF555, RP11-15J10.8, ZNF791, PGBD4, PCDHGA8, PDE12, HERC4, ZNF292, ZNF615, EFCAB11, SEC14L6, PPM1K, KIAA0586, ZNF432, NAPG, PCDHA10, RP11-307A17.2, SHPRH, ZNF383, PDHX, GPR137C,
ATAD5, SCN1A, TLCD5, CTDSPL2, ZNF99, RDH16, GTPBP10, ERCC4, TRIM13, KCNB1, ZNF567, ZNF765, PDE6A, TSPAN10, ZNF429, LINS1, PHIP, DDX46, METTL21A, HEATR3, RP11-274B21.1, NDUFAF6, SAG, ZNF529, BCLAF3,
ARIH1, ZFP30, CTC-325H20.7, LDHAL6A, IARS2P1, KRT18P65, CEP57L1, CTD-2026D20.3, TCEANC, LHFPL5, FTO, MMS22L, NEK4, AC073065.3, SLTM, CCDC30, RFTN2, MRPL42, BAZ2B, ZFP42, ZNF250, GAPDHP54, REST, ACVR2B, BLOC1S5,
ZNF197, TMEM78, PRDX2P1, GNAL, PKMP1, SPDYE9, CTD-2245F17.3, S100PBP, CAPRIN2, FBXW7, METTL6, VIRMA, THOC2, CRPPA, TMEM40, ANKRD18A, TMEM68, OPHN1, TTC7B, ZNF546, OTUD7B, BTLA, CEP83, ZNF788P, ANKRD18B
